# Still's disease adult onset

Organism: Homo sapiens
Source: Enrichr library Rare Diseases AutoRIF ARCHS4 Predictions
Set type: genes associated with a disease
Resource: https://amp.pharm.mssm.edu/geneshot/

Genes (200):
SECTM1, PTPN6, PARP14, NINJ1, RELB, NADK, SLC43A2, AP5B1, LILRB4, IFI30, TMEM127, WIPF1, ACSL1, LAPTM5, GRN, CSF1R, MAN2B1, CASP5, VAV1, IRF9, LILRB2, LCP1, TNFRSF14, IFI35, PLEKHO1,
AMPD3, ADORA2A, STK40, CEBPB, RNF19B, MMP19, CSF2RB, FCGRT, TBXAS1, HLA-A, RHOG, CYBA, TGFB1, SBNO2, SH3BP1, ELL, AQP9, OAS1, TNFAIP2, OAS2, CYBB, GMIP, IRF1, TICAM1, CTSH,
AOAH, IL4R, LSP1, NCF1C, CCR5, ARHGAP30, ADA2, WAS, TLR2, NFKB2, PLCB2, EFHD2, CD86, ZNFX1, CASP4, OSCAR, PFKFB3, LILRB1, STAT6, CD53, TAP1, SLAMF7, HCLS1, TNF, RAPGEF1,
ICAM1, RASSF5, TYROBP, NLRC5, GBP2, STAT5A, MSC, MX2, THEMIS2, TRIM25, SLC15A3, ELF4, SIGLEC1, MYO1G, MYD88, CTSZ, TNFAIP8, IRF5, GPR132, IFNGR2, SIGLEC9, APOL3, CYTH4, GPSM3, HLA-B,
NCF2, CCRL2, CD4, NPL, CYTH1, PPP1R18, SPI1, NOD2, BCL3, LITAF, ARHGAP27, PARP10, CTSS, ARAP1, MPEG1, EMILIN2, EHBP1L1, PRKCD, LACTB, TOM1, NCKAP1L, IL17RA, DOCK2, EHD1, PTAFR,
LAP3, SOCS1, C5AR1, OASL, ZC3H12A, C3AR1, FMNL1, CD68, GPR84, IL1RN, LYN, TNFRSF1B, FCER1G, FGR, CD40, TYMP, NCF1B, FERMT3, ARRB2, TLR8, SIRPA, PIM3, PIK3R5, SQOR, CD274,
MYO9B, APOBR, PIK3AP1, PLEKHO2, SOCS3, HLA-DRB1, NFKBIE, MOB3C, PILRA, ITGAX, VASP, HLA-E, STXBP2, OGFR, GNAI2, DHX58, LILRB3, PSAP, RIN3, ADAM8, IRF7, ADGRE2, TNIP1, TRAF1, TCIRG1,
HELZ2, STX11, SLC2A6, HK3, ISG20, LGALS9, MGAT1, SMAP2, LILRA6, CCR1, LCP2, SOD2, PPM1M, CSK, MAPKAPK2, GRAMD1A, UNC93B1, IL6R, HCK, RPS6KA1, NCF1, IL10RA, PLAUR, PARP12, NFKB1
